# HP_ACCOMMODATIVE_ESOTROPIA

Organism: Homo sapiens
Source: MSigDB 2026.2.Hs, Human Phenotype Ontology

Accommodative esotropia. A form of esotropia (convergent deviation of the eyes) associated with activation of the accommodative reflex. [https://orcid.org/0000-0003-0986-4123]

Members (5):
- TBX1 (T-box transcription factor 1)
- ARPC4 (actin related protein 2/3 complex subunit 4)
- KDM6B (lysine demethylase 6B)
- AHR (aryl hydrocarbon receptor)
- MED12 (mediator complex subunit 12)

Exact source: HP:0020046
